# X-linked intellectual disability with isolated growth hormone deficiency

Organism: Homo sapiens
Source: GenCC gene-disease validity submissions

Genes (1):
- SOX3 (SRY-box transcription factor 3): supportive (x-linked, Orphanet) PMID:12428212 PMID:22139958

Identifier: MONDO:0019032
